microRNA set: Plxna2
Species: Mus musculus
Database: miEAA, miRTarBase mature

microRNAs (7):
mmu-miR-149-5p, mmu-miR-17-5p, mmu-miR-223-3p, mmu-miR-24-3p, mmu-miR-30e-5p, mmu-miR-665-3p, mmu-miR-758-3p
